Organism: Homo sapiens
Source: Enrichr library PFOCR Pathways 2023
Set type: genes read from a pathway figure of a published paper
Resource: https://pfocr.wikipathways.org/

Genes (9):
ACLY, EGFR, FAS, FOXO3, KRAS, MTOR, RHEB, SCAP, TSC1

Set: PMC5593680 F1a
Study: PMC5593680
